Organism: Homo sapiens
Source: DSigDB
Evidence: PubChem bioassay activity

Targets (2):
- ALDH1A1 (aldehyde dehydrogenase 1 family member A1): Potency 1.5849 uM
- AR (androgen receptor): Ratio Potency (uM) 12.9418 uM

Compound: PENTAERYTHRITOL TETRANITRATE
